Organism: Homo sapiens
Source: ChEA3 tissue library, liver
Content: genes co-expressed with the factor in samples of this tissue

Co-expressed genes (300):
SLC41A2, MASP1, SUCLG2, NR1H4, UGP2, SLC22A3, CYP2C18, A1CF, SORL1, KMO, SLC31A1, C8B, MBNL2, CPN2, MCCC2, KDSR, ACOX1, WDR72, SAR1B, CPB2, F9, CYP2J2, BAAT, SEC24B, NAT2,
CD302, GLT1D1, MBL2, ABCB4, SLC35D1, GLYATL1, GC, RAPGEF4, ARK2C, SLC9B2, SLC25A13, ACOT12, EHHADH, LONP2, C8A, SLC25A20, PNPO, ZCCHC2, EPB41L4B, IGF1, AADAC, CIDEB, CLPX, SHMT1, ETFDH,
TRPM8, SLC17A1, HAO1, ALDOB, DMRTA1, CYP4V2, ACO1, PDSS2, ACADM, RUNDC3B, SLC46A3, ACAT1, ETNPPL, XDH, PTPN3, DECR1, GCH1, HSD11B1, NFIA, PCTP, TTPA, GYS2, AZGP1, CNDP2, PAH,
IQGAP2, TSPAN12, SLC7A2, SNX10, ARG1, INHBE, PCCA, INHBC, CP, SLC17A3, NADK2, FMO4, SEPSECS, F8, MMAA, BHMT2, ALDH8A1, SORBS2, KLF11, SALL1, GHR, GPD1, ANGPTL3, ABHD6, TAPT1,
DIO1, PON1, ABCA6, OAF, SLC17A2, FBP1, CDO1, MMUT, PON3, ST6GAL1, SLC38A4, TTC39C, GATM, CLYBL, ISOC1, SLC27A2, SLCO1B1, ERLIN1, FAM110C, HPS5, RETREG1, CBR4, HSD17B13, HSD17B4, SCP2,
ABCC9, BCKDHB, KLHL2, HSD17B6, PGM1, SLC25A15, MICU3, MOCOS, C6, DNAJC22, TMEM33, ABAT, PANK1, KCND3, CYP2C9, SOWAHC, ENTPD5, AGMO, NNT, AGMAT, C4BPB, COLEC10, TPMT, CREBL2, EVA1A,
ENPEP, ACADL, RFFL, RETSAT, PDE3B, BBOX1, CTSO, ALDH1B1, CYP39A1, AK3, CAT, GK, DDAH1, SERPING1, KLKB1, TUBE1, HMGCS2, DMGDH, CFH, DTWD2, SRD5A1, SLC28A1, DAO, PIPOX, C9,
GMNC, ACBD5, ABCA5, PI4K2B, CLDN12, PLSCR4, SLC2A2, SERPINC1, TRIB1, OTC, AIG1, GPAM, ACAA2, PRG4, SLC22A1, N4BP2L1, SEPHS2, MCCC1, HSDL2, PRKAG2, RIDA, IFNAR1, TDO2, PLPP3, KNG1,
PBLD, PXDC1, IYD, CDC37L1, ABCA8, CYP4F3, ACSL1, GBA3, CCDC50, ALDH5A1, SLC10A1, GCKR, EDNRB, RMDN1, DHTKD1, C1S, APOF, ALDH9A1, TMEM220, CPS1, BLNK, CYP4F11, GGCX, LEAP2, EPHX2,
SMIM14, PRRG4, F11, HOOK1, MYRIP, MYO1B, ALDH6A1, CYP4F2, SEC62, LACTB2, ADH6, AGTR1, AFM, CCDC198, PAIP2B, PTER, SORBS1, HAO2, FAM8A1, DPYS, WWP1, MRO, ADH1C, RASGEF1B, ECHS1,
L3MBTL4, PID1, CPN1, APOL6, ORM2, SOCS6, TMT1A, FNDC3A, MAT1A, DNAJC16, GLS2, BHMT, GREM2, TIGD2, LRRC2, TOM1L1, SLC2A9, RP11-339A11.3, APCS, BLTP3B, SERPINA11, GBP7, SLC13A5, PIK3C2G, CFI,
ETS2, HRG, ACMSD, ADK, MPC1, RDH16, PPP1R3B, SLC7A9, RWDD2B, TLR3, FAM149A, GOT1, YRDCP1, SPPL2A, CYP3A5, ACADSB, LPIN2, F13B, MAP3K2, ACACB, SETD7, RNF180, BCO2, TCAIM, PROS1

Transcription factor: TBX15 (T-box transcription factor 15)
